Organism: Mus musculus
Source: Alliance of Genome Resources disease annotations
Evidence codes: IEA electronic annotation

Associated genes (1):
- Cfap20 (cilia and flagella associated protein 20): implicated via orthology, IEA based on CFAP20 (Hsa)

Disease: retinitis pigmentosa 107
A retinitis pigmentosa that is charaterized by onset of RP ranging from the second decade to the sixth decade of life, with affected individuals experiencing night blindness, constriction of peripheral vision, and reduced visual acuity and that has material basis in homozygous or compound heterozygous mutation in the CFAP20 gene on chromosome 16q21.
Identifier: DOID:0051098
Parent terms: is a autosomal recessive disease; is a retinitis pigmentosa
